# female fusome

Organism: Drosophila melanogaster
Source: Alliance of Genome Resources curated wild-type expression

Fusome of the female germline stem cell or its progeny.

Genes expressed here (2):
- tmod (tropomodulin): (oogenesis stage S1, immunohistochemistry) PMID:19850028; (oogenesis stage S3, immunohistochemistry) PMID:19850028; 2 more
- Rab11 (Rab11): (adult stage, immunohistochemistry) PMID:17715175

Further genes annotated to more specific terms (1):
- hts (hu li tai shao)

Identifier: FBbt:00007140
Parent terms: is a fusome; is a female-specific anatomical entity; part of germarium
Child terms with annotated genes: nurse cell fusome (1)
